microRNA set: palmitoyl hydrolase activity
Species: Homo sapiens
Database: miEAA, miRPathDB GO Molecular function mature

microRNAs (1):
hsa-miR-145-5p
